Irregular sclerotic endplates
Homo sapiens, Human Phenotype Ontology gene annotations

Identifier: HP:0008476
Synonyms: irregular, dense end plate
Parent terms: is a Irregular vertebral endplates

Genes with this phenotype in their diseases (2):
- MMP13 (matrix metallopeptidase 13): spondyloepimetaphyseal dysplasia, Missouri type (OMIM:602111)
- POLR3A (RNA polymerase III subunit A): Wiedemann-Rautenstrauch syndrome (ORPHA:3455, frequent)
